Set: thrab
Species: Danio rerio
Database: FishEnrichr library GO Biological Process 2018
Set type: genes annotated to a Gene Ontology biological process

Genes (38):
bmi1a, bmi1b, e2f7, e2f8, eed, hhex, hoxa13a, hoxa13b, kdm1a, ldb1a, ldb2a, ldb2b, mta1, mta2, mta3, nr1d2b, nrip1a, nrip1b, pparda, ppardb, raraa, rarab, rbpja, rbpjb, rnf2,
rnf8, sin3aa, sin3ab, sox11a, sox11b, sox4a, sox4b, supt5h, tfap2b, thraa, thrb, zhx2a, znf831
